Organism: Homo sapiens
Source: ChEA3 tissue library, muscle
Content: genes co-expressed with the factor in samples of this tissue

Co-expressed genes (300):
CTD-2561J22.2, EEF1A1P19, EEF1A1P4, RPL5P9, ZNF107, EEF1A1P32, EEF1A1P14, RPL19P20, ACTG1P12, HSPD1P1, EEF1A1P25, AC009245.3, GAPDHP60, ANKRD19P, RPL7P11, NPM1P27, EEF1A1P8, RP11-259P15.3, HSPA8P4, RP11-278C7.1, HNRNPA1P35, HSP90B2P, RPL10L, TIPIN, GAPDHP25,
RP11-64K7.1, YWHAEP5, HNRNPA1P16, AUNIP, ZNF93, RPL13AP3, HADHAP1, EEF1B2P7, RPL23AP58, ACTG1P4, ATP5F1AP3, CTA-351J1.1, YBX1P10, HNRNPA1L2, EIF3EP1, GAPDHP70, TMSB4Y, PARP1P1, RPL5P23, RPS4XP1, HNRNPA1P14, CTD-2270N23.1, TPI1P1, AC000089.3, HSP90AA6P,
RPSAP47, GAPDHP46, SKP1P1, HSPA8P1, CCT8P1, RPL5P30, RPL5P24, LA16C-3G11.7, HNRNPKP1, EIF4A2P3, GAPDHP72, ZNF737, GAPDHP65, EEF1GP3, IPO8P1, AC139143.2, ITGB3BP, RPL4P6, BMS1P15, HNRNPA1P50, ZNF682, RP11-328C8.2, RPL24P7, TPM3P6, FTH1P7,
NPM1P25, HMGB1P11, SEC14L1P1, RP11-767N6.2, RPS7P11, EEF1B2P4, RP11-553P9.1, RPL7AP30, RPL5P4, UBE3AP2, NPM1P37, RPL5P29, ZNF138, RP11-439L8.2, STIL, RP11-144C15.2, EEF1A1P9, RP11-516A11.1, TNPO1P2, HSP90AB4P, MKRN9P, RP11-75L1.2, RP11-295P9.2, HNRNPA1P53, NPM1P29,
RPL7P23, AP000687.1, HMGB1P3, TNPO1P1, GAPDHP69, ALDOAP1, RPSAP6, SUCLA2P1, RPSAP14, AC064850.4, AC019181.3, EEF1A1P30, BMS1P8, ZNF195, HNRNPLP2, RP11-378G13.2, RPL10AP6, EIF4BP5, EEF1GP5, RP11-577H5.1, RPSAP21, PADI1, CH17-12M21.1, AC017035.2, RPL23AP18,
RP11-643G16.4, RPL7AP60, TPT1P10, TPT1P5, BTF3P12, ST13P5, ATP5F1AP2, CH17-260O16.1, SLC25A3P2, RP11-280O24.3, HMGB1P14, RP11-467H10.1, RP5-875O13.6, SERBP1P5, TPT1P14, HSPA8P14, GOT2P2, HMGB1P31, AC010412.1, AC022405.1, HSPA9P1, GAPDHP61, NPM1P26, GTF2IP5, ST13P13,
RPL10AP1, RP11-146N23.1, GAPDHP76, HSPD1P16, EEF1B2P3, SDR16C6P, RP4-764D2.1, HERC2P10, CFHR3, ACTG1P21, EEF1B2P1, UBBP4, TPT1P4, RPS4XP14, RP11-275F13.3, GAPDHP73, GOT2P3, TPT1P12, RPL6P29, RP11-297L17.6, RPL7P7, EEF1A1P22, RP11-438L7.3, RP11-379K17.5, RPL7P52,
RP11-507E23.1, UBBP2, RP11-133N21.7, DBIL5P2, TFF2, INSL3, HSPB9, RPL4P5, TPM4P1, RP11-744H18.1, RPL9P31, EIF4BP7, RP4-814D15.2, RP11-255H23.2, CYCSP45, ATP1B1P1, RP11-281O15.7, AKR1D1, RP11-346M5.1, NOTO, PARPBP, RP11-1H15.1, NDUFA9P1, NUP35, PRDX3P1,
RP11-1348G14.1, HSPA8P9, RPL23AP48, HSPA8P8, GRAMD4P7, OR4F13P, RPS14P8, AC027612.3, TPI1P3, RP1-145M24.1, GAPDHP74, RP4-682C21.2, RP11-345J13.1, RP4-765C7.2, ALDOAP2, CCDC77, RPS7P7, KCNAB3, NPIPA3, RPL13AP6, ZMYM5, ST13P15, ATP5PDP4, FTH1P16, ACTG1P14,
RPSAP18, PSMC1P2, RP11-216N14.7, SPATA31A7, RP11-294O2.1, RPL23AP64, ZNF876P, CYP21A2, RP11-299L17.1, RP11-364B6.2, RPS11P5, AC026248.1, TPT1P9, AC010240.2, NBPF7P, ZNF845, GGNBP1, HSP90AB3P, AL023875.1, HSPA8P5, EEF1A1P29, RP11-927P21.5, RPL23AP32, ZNF260, ECT2L,
RP11-326A19.5, WDR76, CTC-543D15.1, NBPF2P, AF111168.1, ZNF257, RP11-228M15.1, CAP2P1, ABCC11, BMS1P10, RP11-480I12.9, EEF1A1P6, FFAR1, RP11-204K16.1, ZNF681, AC105339.1, ZNF684, ZNF254, PEAK3, ZNF708, PMCHL1, SERBP1P6, VWFP1, CTD-2010I16.1, RPL21P135,
RP11-343H5.4, EEF1A1P24, HSP90AA2P, RP11-618N24.1, FTH1P4, DEPDC1B, HSP90AB2P, ZNF90P3, UBBP1, RPS4XP16, RPS6P25, EML5, ZNF157, RP11-33O4.2, ADGRE4P, BNIP3P37, SPATA31C1, RP11-52B19.10, NDE1P2, RP11-153M3.1, MYL10, MRPS31P4, RPL10P15, CH17-53B9.2, RP13-104F24.3

Transcription factor: ZNF92 (zinc finger protein 92)
